Organism: Homo sapiens
Source: Enrichr library Elsevier Pathway Collection
Set type: genes taking part in a curated pathway
Resource: http://www.transgene.ru/disease-pathways/

Genes (11):
IL33, KLK5, CDSN, IGHE, DSC1, SPINK5, TSLP, DSG1, KLK7, IFNG, FLG

Set: Proteins with Altered Expression in Atopic Dermatitis
